microRNA set: GO0045842 positive regulation of mitotic metaphase anaphase transition
Species: Homo sapiens
Database: miEAA, miRWalk GO mature

microRNAs (25):
hsa-let-7d-5p, hsa-miR-100-5p, hsa-miR-106a-5p, hsa-miR-106b-5p, hsa-miR-10a-5p, hsa-miR-130b-3p, hsa-miR-132-3p, hsa-miR-149-5p, hsa-miR-17-5p, hsa-miR-192-5p, hsa-miR-193b-3p, hsa-miR-196a-5p, hsa-miR-20a-5p, hsa-miR-21-5p, hsa-miR-210-3p, hsa-miR-212-3p, hsa-miR-215-5p, hsa-miR-23b-3p, hsa-miR-26a-5p, hsa-miR-335-5p, hsa-miR-339-5p, hsa-miR-615-3p, hsa-miR-675-5p, hsa-miR-93-5p, hsa-miR-99a-5p
